Organism: Canis lupus familiaris
Source: Gene Ontology annotations
Aspect: biological process
Evidence codes: IBA biological aspect of ancestor

Genes annotated directly (1):
- ETF1 (eukaryotic translation termination factor 1): involved in, IBA

GO term: cytoplasmic translational termination
The process resulting in the release of a polypeptide chain from the ribosome in the cytoplasm, usually in response to a termination codon.
Identifier: GO:0002184
Parent terms: is a translational termination; part of cytoplasmic translation
